Organism: Homo sapiens
Source: GenCC gene-disease validity submissions

Genes (2):
- CNGA2 (cyclic nucleotide gated channel subunit alpha 2): supportive (autosomal dominant, Orphanet) PMID:25156905
- TENM1 (teneurin transmembrane protein 1): supportive (autosomal dominant, Orphanet) PMID:27040985

Disease: isolated congenital anosmia
Identifier: MONDO:0007137
